Set: GOBP_POSITIVE_REGULATION_OF_SODIUM_ION_EXPORT_ACROSS_PLASMA_MEMBRANE
Species: Mus musculus
Database: MSigDB 2026.2.Mm, GO biological process
Description: positive regulation of sodium ion export across plasma membrane
Exact source: GO:1903278

Members (10):
Atp1b1, Atp1b2, Atp1b3, Fxyd1, Fxyd2, Fxyd3, Fxyd4, Fxyd5, Fxyd6, Fxyd7
